# succinyl-CoA hydrolase activity

Organism: Gallus gallus
Source: Gene Ontology annotations
Aspect: molecular function
Evidence codes: IEA electronic annotation

Catalysis of the reaction: H2O + succinyl-CoA = CoA + H+ + succinate.

Genes annotated directly (1):
- ACOT8 (acyl-CoA thioesterase 8): enables, IEA

Identifier: GO:0004778
Parent terms: is a acyl-CoA hydrolase activity
